SATB2 (SATB homeobox 2)
Homo sapiens, ChEA3 tissue library, all tissues

Content: genes co-expressed with the factor in samples of this tissue

Co-expressed genes (300):
LRRC7, ZNF547, RPL13P4, ACAP2, NUS1, POU3F2, KATNBL1, TAFA1, NEMF, CTD-2062A1.2, ZNF345, ENPP7P10, MPPED1, AC090958.1, NRG4, MCMBP, ARRDC3, MN1, ZBTB18, ABI2, TIAM2, PLXNA4, CDC42BPA, CNOT8, RP11-317B17.4,
BAZ2B, KCNN3, MEF2C, ARPP21, MRPL40P1, NIPSNAP2, GPR22, PTPRD, SLC44A5, ANK2, NHSL1, ALG9, NAV3, VPS8, AC066692.3, C3orf70, TCF4, ADRA2A, TMEM108, CUX2, ADCY1, BHLHE22, ALG6, ASNSD1, NRXN1,
SLC4A10, RP11-16E23.4, BMS1P1, ANKRD36, RP11-505K9.3, ZNF155, NHP2P1, RP11-643G16.4, ZNF91, TEX55, ANKAR, CDK5R1, GUCY1A2, AKAP6, ZNF519, UBA6, GRIN2B, ZNF704, EEF1DP4, SOCS4, ENTPD3, CHL1, R3HDM1, PGAP1, NBPF20,
FAM78B, CCT6A3P, AMER2, ZNF204P, THAP12P9, ADAM22, PCMTD2, PIK3C3, AC016549.1, DSCAM, CEP170, ENC1, SYT4, PBX1, HYCC1, REEP1, TOX3, KBTBD6, TGFBR1, RP11-491H9.3, DOK5, RBFOX1, SERBP1P3, RALGAPA1, APC,
RP11-157K17.5, AKT3, TAS2R4, CDKL5, SLITRK2, KIAA0319, ADGRL3, DLG2, AGGF1P8, MTND5P1, XXBAC-B562F10.11, CERS6, CADM2, RP11-460E7.8, OSBPL9P4, GRM7, GRM5, ZNF189, GRIA2, TP53BP1, SLAIN1, TRIM2, IGFL4, SCN3B, AC009237.11,
PCLO, TMOD2, FLRT2, CNR1, AFDN, KCNV1, PLXNA2, ANKRD36B, FAT3, NELL2, LUZP2, KIAA0408, SOX11, DNAJB14, ARMS2, SHTN1, KALRN, KIF26B, SUGT1, RP11-613E4.5, SYT16, SCN3A, CSRNP3, EVI5, RAP2A,
PABPC1P11, ASB3, KIF2A, ZEB2, FRRS1L, DCX, RP11-411B10.4, PID1, RASA1, NETO2, IQCK, ATG4C, UNC5D, CLASP2, ATRNL1, SHISA7, GPR85, ANKRD36C, ASXL3, ROBO2, SUCLA2P3, DPYSL2, ZNF644, BMPR2, KIAA1549,
CLLU1, NF1, ANKS1B, CAND2, MYT1L, ACER1, PDZD9, POU3F3, MAP3K13, DAB1, SIGLEC8, PLPPR4, NTM, SYT14, UNC79, NKAIN2, ZNF286B, SCRT2, ERC1, RNF103, EML1, SCN2A, RIMS1, SGCB, PTPRZ1,
RP3-403A15.5, AMIGO1, GS1-124K5.10, PYY2, CPLANE1, PCDH9, MBIP, PPP3CA, RP11-147I3.1, TFAMP1, EPHA4, PPFIA2, MTMR9, KAT6B, CCDC88A, GABRA4, MLLT3, PTPN2P2, SNRK, B3GALT2, GRIP1, ETV5, CRACD, RP3-415N12.1, MIPOL1,
ASTN2, FAM13A, RP11-123C21.2, SYTL2, FOXG1, ZC2HC1A, ARHGAP21, FUT9, TTLL7, MTCL3, GPRASP3, FAM110B, DISP2, ZSWIM6, RPAP2, FAM217B, RP3-382I10.7, RP4-809F4.1, SBF2, ICA1L, HECTD4, MAPK10, DLGAP1, TRMT9B, TANC2,
NEXMIF, SPIRE1, SLC35A5, FOXD2, RP13-726E6.2, CTTNBP2, PLCXD2, PPP4R3B, MYO9A, TRAPPC8, PRSS12, RP11-802O23.4, FAM228B, ZNF549, NUDT3, SRP72P2, AFF3, SESTD1, DGCR5, ODF2L, KDM2B, RP11-537I16.2, FLCN, BBX, CFAP69,
MYORG, EPHA3, AC007906.1, ADD2, F8, PTCHD1, NTRK3, NEO1, EPHA5, ATP9A, SLC22A23, PAQR8, FRK, RP11-248C1.3, CCDC169, TBC1D19, DELEC1, RP11-115C21.4, IQCJ, ZSCAN30, ADGRB3, ANKRD20A19P, ZNF621, KIF3C, AC022182.2
